Disease: neurodevelopmental disorder with progressive spasticity and brain abnormalities
Species: Drosophila melanogaster
Database: Alliance of Genome Resources disease annotations
Description: An autosomal recessive intellectual developmental disorder characterized by global developmental delay with moderate to severely impaired intellectual development, poor or absent speech, hypotonia, and delayed walking or inability to walk that has material basis in homozygous or compound heterozygous mutation in the EEFSEC gene on chromosome 3q21.
Identifier: DOID:0070816
Synonyms: NEDPSB
Parent terms: is a autosomal recessive intellectual developmental disorder; is a Nervous System Malformations; is a Muscle Spasticity
Evidence codes: IEA electronic annotation

Associated genes (1):
- eEFSec (eukaryotic translation elongation factor, selenocysteine-specific): implicated via orthology, IEA based on EEFSEC (Hsa)
